Absent fingernail
Homo sapiens, Human Phenotype Ontology gene annotations

Absence of a fingernail.

Identifier: HP:0001817
Synonyms: Aplasia of the fingernail
Parent terms: is a Anonychia
Child terms with annotated genes: Absent thumbnail (23); Absent fifth fingernail (2)

Genes with this phenotype in their diseases (21):
- APC (APC regulator of Wnt signaling pathway): Cenani-Lenz syndrome (ORPHA:3258, very frequent)
- ARHGAP31 (Rho GTPase activating protein 31): Adams-Oliver syndrome (ORPHA:974, occasional)
- ATP6V1B2 (ATPase H+ transporting V1 subunit B2): Zimmermann-Laband syndrome (ORPHA:3473, frequent); Autosomal dominant deafness-onychodystrophy syndrome (ORPHA:79499, very frequent); DOORS syndrome (ORPHA:79500, very frequent)
- BCR (BCR activator of RhoGEF and GTPase): Distal 22q11.2 microdeletion syndrome (ORPHA:261330, frequent)
- COL7A1 (collagen type VII alpha 1 chain): Autosomal dominant generalized dystrophic epidermolysis bullosa (ORPHA:231568, occasional)
- CRKL (CRK like proto-oncogene, adaptor protein): Distal 22q11.2 microdeletion syndrome (ORPHA:261330, frequent)
- DLL4 (delta like canonical Notch ligand 4): Adams-Oliver syndrome (ORPHA:974, occasional)
- DOCK6 (dedicator of cytokinesis 6): Adams-Oliver syndrome (ORPHA:974, occasional)
- DSP (desmoplakin): lethal acantholytic epidermolysis bullosa (OMIM:609638, 1/1); Lethal acantholytic erosive disorder (ORPHA:158687, frequent)
- EOGT (EGF domain specific O-linked N-acetylglucosamine transferase): Adams-Oliver syndrome (ORPHA:974, occasional)
- FIG4 (FIG4 phosphoinositide 5-phosphatase): Yunis-Varon syndrome (OMIM:216340, 1/2)
- JUP (junction plakoglobin): Lethal acantholytic erosive disorder (ORPHA:158687, frequent)
- KCNH1 (potassium voltage-gated channel subfamily H member 1): Zimmermann-Laband syndrome (ORPHA:3473, frequent)
- KCNN3 (potassium calcium-activated channel subfamily N member 3): Zimmermann-Laband syndrome (ORPHA:3473, frequent)
- LRP4 (LDL receptor related protein 4): Cenani-Lenz syndrome (ORPHA:3258, very frequent)
- MAPK1 (mitogen-activated protein kinase 1): Distal 22q11.2 microdeletion syndrome (ORPHA:261330, frequent)
- NOG (noggin): Brachydactyly type B2 (ORPHA:140908, very frequent)
- NOTCH1 (notch receptor 1): Adams-Oliver syndrome (ORPHA:974, occasional)
- PORCN (porcupine O-acyltransferase): focal dermal hypoplasia (OMIM:305600)
- RBPJ (recombination signal binding protein for immunoglobulin kappa J region): Adams-Oliver syndrome (ORPHA:974, occasional)
- TBC1D24 (TBC1 domain family member 24): DOORS syndrome (ORPHA:79500, very frequent)

Further genes annotated to more specific terms (22):
- SCN2A (sodium voltage-gated channel alpha subunit 2)
- DMXL2 (Dmx like 2)
- PIGP (phosphatidylinositol glycan anchor biosynthesis class P)
- GNAO1 (G protein subunit alpha o1)
- ARID1A (AT-rich interaction domain 1A)
- SCN1B (sodium voltage-gated channel beta subunit 1)
- LGI1 (leucine rich glioma inactivated 1)
- RHOBTB2 (Rho related BTB domain containing 2)
- CASK (calcium/calmodulin dependent serine protein kinase)
- CACNA1E (calcium voltage-gated channel subunit alpha1 E)
- KCNA1 (potassium voltage-gated channel subfamily A member 1)
- GRIN1 (glutamate ionotropic receptor NMDA type subunit 1)
- ARX (aristaless related homeobox)
- PIGQ (phosphatidylinositol glycan anchor biosynthesis class Q)
- SLC32A1 (solute carrier family 32 member 1)
- PNKP (polynucleotide kinase 3'-phosphatase)
- SIK1 (salt inducible kinase 1)
- CDKL5 (cyclin dependent kinase like 5)
- SLC25A22 (solute carrier family 25 member 22)
- NEUROD2 (neuronal differentiation 2)
- GRM7 (glutamate metabotropic receptor 7)
- TRIM8 (tripartite motif containing 8)
